Organism: Homo sapiens
Source: ChEA3 tissue library, skin
Content: genes co-expressed with the factor in samples of this tissue

Co-expressed genes (300):
CHST5, STK33P1, LYPD4, RPGRIP1, FGF8, MYOG, RHOXF2B, RP11-113I24.1, MTHFD2P1, OPRK1, C16orf54, GPR85, RNASEH2B, RP11-334E6.2, RP11-43P5.1, EIF4BP9, AC073055.2, CYCSP35, CELF4, BCDIN3D, PDGFA, RP1-292B18.1, PTGIR, OR8B5P, RP11-93O17.2,
GPR35, CTAGE7P, DCUN1D3, CTD-2206N4.4, ZPLD1, IGHVIII-67-3, RP4-655C5.7, IGHVIII-26-1, RP11-413N13.1, CTD-3216D2.4, ELOCP12, ELOCP6, USP9YP16, RP11-726G23.8, RP11-598G2.1, RAB9AP5, ELOCP10, ELOCP34, RP11-529J17.5, IGHVII-67-1, REXO1L9P, RP11-586K12.5, CTD-2057D4.2, RP11-468N14.8, RP11-1437A8.2,
RP11-76H14.5, AC010518.3, RP11-395E19.5, TRIM60P10Y, RP11-5K16.3, NMTRS-TGA3-1, AC005042.1, AC006499.9, AC008622.1, AC009121.1, AC011380.1, AC012363.1, AC016734.1, AC018902.1, AC022210.1, AC026449.1, AC055866.1, AC063956.1, AC063956.2, AC069499.1, AC073130.2, AC104581.1, AC105009.1, AL138751.1, AL158839.1,
AL162426.1, AL356135.1, AP001888.1, CH17-184J24.2, CH17-184J24.3, CH17-184J24.4, CH17-220P3.1, CH17-220P3.2, CH17-220P3.3, CR759815.1, CR847794.1, CT476828.15, CT476828.7, CT476828.8, GU182339.6, GU182343.5, GU182351.11, GU182354.3, GU182354.5, GU182358.3, IGHD1-1, IGHD1-14, IGHD1-20, IGHD1-26, IGHD1-7,
IGHD1OR15-1A, IGHD1OR15-1B, IGHD2-21, IGHD4-11, IGHD4-17, IGHD4-23, IGHD4-4, IGHD4OR15-4A, IGHD4OR15-4B, IGHD5-12, IGHD5-18, IGHD5-24, IGHD5-5, IGHD5OR15-5A, IGHD5OR15-5B, IGHD6-13, IGHD6-19, IGHD6-25, IGHD6-6, IGHD7-27, IGHV1OR16-2, IGHVIII-22-2, REXO1L10P, RP1-66C13.2, RP11-145M9.2,
RP11-147B8.3, RP11-157B13.10, RP11-23E10.5, RP11-324E6.8, RP11-32B5.4, RP11-483E23.12, RP11-536P16.11, RP6-166C19.17, RP6-166C19.18, RP6-166C19.20, RP6-166C19.23, SPDYE13, TRBD1, TRDD1, TRDD2, TRDD3, USP9YP24, VN1R105P, WI2-1043J20.1, XXBAC-BCX105G6.11, IGHD3OR15-3A, IGHD3OR15-3B, DNAJC19P2, GU182338.2, USP9YP33,
RP1-81D8.6, GU182352.6, UBDP1, AC008641.1, LL22NC03-102D1.16, AL049872.1, NUP210P2, SLC25A1P2, RP11-373F14.1, IGLV3-31, AC006445.1, AC010518.2, IGHVIII-67-2, TSPY23P, RP11-27G13.5, IGLVVII-41-1, IGLVI-42, IGHVIII-25-1, WI2-2221J1.1, TSPY16P, AC137675.1, RP11-475F14.1, GNG5P1, KRT18P53, RP11-536C10.22,
GU182353.5, RP11-373F14.2, IGHVIII-5-1, AC007967.2, AC017019.1, RP11-147B8.2, AC137527.2, AC009892.2, USP9YP35, CH17-223I5.10, XXBAC-B33L19.10, GU182343.7, RP11-144A16.5, RP11-586K12.7, RP1-37N7.7, AC126407.1, AC098784.1, RP11-317O24.3, RP4-608O15.4, AL135842.1, RP11-536C10.17, MRPS18BP1, AC010154.2, CTC-281M20.3, RPS28P1,
TRAPPC2P8, AC005176.3, RP11-284H12.1, IGHVII-65-1, RP11-269M20.2, RHD, RP11-856M7.7, LA16C-60G3.5, YWHAEP2, RP11-5C23.4, TSPY24P, RP11-507A3.1, RP11-272G22.1, AL133475.1, IGHVII-53-1, AC097463.2, PNPLA4P1, USP9YP12, RP11-1118M6.2, KRTAP9-10P, RP11-390C19.1, ELOCP9, CT476828.1, CT476828.10, CT476828.12,
CT476828.13, CT476828.14, CT476828.16, CT476828.17, CT476828.18, CT476828.19, CT476828.2, CT476828.23, CT476828.24, CT476828.25, CT476828.3, CT476828.4, CT476828.6, CT476828.9, TRDJ1, RP1-207H1.2, CRYGGP, RP11-483E23.10, IGHVIII-47-1, TSPY14P, RP11-56L13.6, RBMY1KP, RP5-1114G22.1, RP11-677O4.5, IGHD2OR15-2A,
IGHD2OR15-2B, RP11-139F9.1, DBET, MTND5P22, CYP3A137P, USP9YP18, RP11-5P18.11, IGHVII-62-1, IGHV8-51-1, CTD-3093M3.1, RP11-192I24.1, RP11-536C10.15, IGHV3-50, RP11-429G17.2, RP6-166C19.12, RP6-166C19.13, RP6-166C19.15, RP6-166C19.19, RP6-166C19.21, RP11-548K12.11, FGF18, RP11-483E23.5, USP9YP36, MRPS16P3, RP11-363E6.1,
DASS-397D15.5, EFR3B, BTG4P1, RP11-32D4.1, USP9YP23, KB-1582A10.2, ELOCP13, RP11-148O7.2, IGHD3-22, RP11-100N3.2, CDY19P, TSPY18P, TSPY19P, RP11-370P15.1, RP5-837O21.8, RP11-626K17.2, RP3-468B3.4, IGHVII-40-1, CYP3A54P, RP11-463J7.1, RP4-562D20.2, RP11-651H2.1, RPL34P29, RP11-183E24.1, AF196972.10

Transcription factor: ZSCAN4 (zinc finger and SCAN domain containing 4)
